# Dentinogenesis Imperfecta, Shields Type 3

Organism: Rattus norvegicus
Source: Rat Genome Database disease ontology annotations
Evidence codes: ISO sequence orthology

Genes annotated directly (1):
- Dspp (dentin sialophosphoprotein): ISO from CTD; ISO from OMIM; ISO PMID:15690376

Identifier: DOID:9004572
Synonyms: Brandywine type dentinogenesis imperfecta; Dentinogenesis Imperfecta, Shields Type III; DENTINOGENESIS IMPERFECTA TYPE 3; DGI-III
Parent terms: is a dentinogenesis imperfecta
